Gene set: BLUE1
Species: Homo sapiens
Database: Harmonizome dataset DepMap CRISPR Gene Dependency
Description: Burkitt Lymphoma cell line (Cancer Dependency Map)
Link: https://depmap.org/portal/cell_line/ACH-001450
Set type: cell line
Association: gene-cell line associations by sensitivity of cell line to gene knockdown
Measurement: relative cell proliferation

Genes (640):
STK38, SYNJ1, PTX3, CHP2, FGF14, TIMM10B, KIRREL2, TRPM1, DENND1A, SDR42E1, TRPC1, ASTN1, TNFRSF25, DNAJC3, UBE2G1, FOXL2NB, IRF8, STXBP5, CD79A, CRP, GAPVD1, CYB561A3, RASGRP3, ATF6, SLC19A1,
CDHR2, DSE, PDE8B, MLLT1, CPE, MSC, MSX1, LINGO3, SATB1, KLHL1, NCKAP1L, GPAT4, KCNJ2, GAMT, KRT5, MGMT, BMPER, ALG3, KRT7, FAM20A, SHB, CXCL14, ALG9, CD81, G0S2,
DENND4A, RHOH, IGFBP7, TBXAS1, NR2E1, TSPAN6, POTEC, GRIK2, CD19, PRSS54, OR51E2, ZNF157, VAV1, RTP2, PRKCE, KLK14, SIRPB2, FOCAD, NHLH1, MEF2B, ZNF43, OR2M4, ZIK1, PRKCSH, SULT4A1,
TCF3, DCAF8, PVR, SKIC3, DIS3L, BCL6, CCDC80, KLK12, TAS1R3, EPHA1, ATP10A, RCVRN, PLEKHG6, ATP7A, SLC39A4, LITAF, DAO, PAX5, CTBP1, OS9, MED12L, JPH4, KIF1B, STING1, MYH6,
SPI1, ATP6V0A2, MYO5C, MC3R, AQP6, TTLL11, CD79B, TBX4, TWIST2, CDH24, MSL3, RNF224, CSNK1A1L, KLHL3, SPIB, STRADA, SYK, IFIT3, GDI2, GLB1L, MNT, KCNS2, EPDR1, ANP32D, SLC35G3,
ZNF707, SRM, YWHAB, GALE, CD74, BTBD17, PRSS33, UMOD, DUOX2, EBF1, OR1Q1, RHOG, NRXN2, TRPV1, DDX39A, HDAC1, SH3GL1, ZNF467, DERL1, IKZF1, RIMKLB, DCHS1, TASP1, PCDHB7, NUFIP2,
MPP2, GZMB, COMP, SKIC2, GANAB, FUS, TUBB4A, KRTAP19-8, PLTP, DUSP29, ALPL, KCNT1, SKIL, FOXN1, PRM2, SLC13A5, NXNL1, HECW1, ULK1, SRD5A3, PDGFA, CUX2, CFB, CRABP1, ALDH18A1,
SMIM11, CCL27, EPCAM, MOS, MAML1, DRD1, API5, SQOR, PRODH, PDHA2, FAM229B, TTC14, BCL7A, DYRK1A, TPK1, ALAD, KGD4, OR51I2, F7, LHX6, LEF1, FCHO1, DZIP1, SERPINA1, MOGS,
SLC25A19, ITGA7, SUCLA2, GJB3, AVPR1A, CCNT1, EPS8L3, RESP18, KIRREL3, CCDC170, WFDC8, ZFAT, ZNF429, UQCC2, NECAB2, NODAL, NR5A1, DXO, JARID2, IGSF3, MTARC2, FOLR1, TAAR1, LRRC71, AP1M1,
MTM1, SERPINA5, HS3ST2, PTEN, OCIAD1, EBF4, PSD, MYO9B, WFDC6, COX16, SLC6A6, SPMAP1, PPM1N, FH, ZNF688, C1GALT1, CCDC92, CRYBB3, ACSL4, KIR2DL4, WDR59, C1orf115, SLC26A1, FAM193A, EFNA2,
PLB1, PTP4A3, CHUK, DSG2, LRPAP1, LHFPL5, RAB17, OSR2, SNX19, VSTM5, OSER1, DPM1, PLCD4, OR52A1, CBX4, IKZF3, ATP2B1, SCD5, SLC22A12, LIPT2, PCARE, MPDU1, NFU1, SV2C, MSL2,
DCST2, CLSTN2, DLK1, EXD2, EFR3B, ITSN2, FBXO10, PPCDC, SLIT3, ANKRD54, OR1J1, IRX3, NOMO2, GIGYF2, KCNQ4, GLI2, REG1A, TBX5, DOLPP1, TTC7A, SERPINA6, CSK, DLGAP3, IGFBP3, STK11,
SCAF4, LY6D, ELOA, DIPK2B, SNAP47, OR2Y1, CHST2, MEGF11, DEFB118, ART1, IFI27, JAKMIP3, HADHA, HKDC1, PRKD3, SLC25A1, MYB, CYP24A1, DHX29, AGPAT3, MYL2, DVL2, SYNJ2, MTCH1, RRAD,
TGIF2, CCDC27, KRT15, ATXN2L, ACTL8, MAB21L2, SFRP2, PCSK5, DUSP18, PYROXD2, PTK7, LYPLA2, MBNL1, KRT79, RAB35, MORF4L1, NPDC1, GABRB3, KHDC4, ZG16, C1orf198, OR6B1, P2RX7, GNA11, SLC16A1,
PPCS, CCDC69, TAF3, FLT1, CPPED1, ALG8, GRB10, TRIM67, UCN2, HCRTR1, OR7G2, EFHC2, C1QB, PLA2G2E, SH3BP4, PPP1R1A, SUCLG1, PLEKHA8, FAM174A, CDC34, TLCD3B, KLHL40, OR5B3, FBXO11, IFT140,
GPR31, CYP2F1, ABHD11, PGF, SCN11A, CDK2AP1, DERL2, TTN, CALR3, SERTAD2, MRPL22, MASP2, HS6ST3, ADAMTS15, SLC20A1, FGD3, PLPPR4, CSDC2, CD37, ATXN1, MTHFR, SEMA6C, DNAJC19, UBE2G2, PRDM6,
MGAT1, ARID1A, ACR, CTCFL, RERE, AVEN, MED13, SPOCK2, CHP1, CACNA1F, FKBP10, CCND3, TAF9, SCML4, MED23, PPY, KLK9, ADAMTS17, SLC38A1, HELT, DNAJA2, ELL2, SORCS1, LCE3E, OR51T1,
POU2AF1, MANF, ZNF135, RHOU, ZNF843, MISP, PNPLA6, ACKR3, ALG6, XKR4, TFB1M, THSD1, ZBTB48, DCPS, SKI, OXSM, PRR23B, RNASEH2A, ALG12, SLC39A9, NOS1, RING1, FLYWCH1, SEMA6B, CBFA2T3,
KRT4, ZNF629, CNGA3, CYP26B1, OR1J4, DCLK1, COX6A2, RIC3, CCAR2, HOMER3, TP53TG5, CEP43, RBFA, UBXN2B, IFIT1B, GADD45G, PGC, ELFN1, PDIA3, TOMM7, LEO1, EGFL7, TMEM156, LIG1, IRX4,
AK2, RNASEH2C, CSMD2, LAT, HDGFL2, SHARPIN, CD151, NIPAL1, ANKRD13B, PTCHD4, MYO7B, OTOG, SDHA, DEK, ARHGEF15, ZNF48, CDK10, HMGCL, CALML5, MANEAL, MCF2L2, UGP2, HCN2, TEX44, SOX30,
PRDM16, USP35, ADNP, CMIP, GFM2, LRAT, YME1L1, ATP1B3, EIF4E2, ATXN7L3, SDCBP2, DOCK2, GSTO1, VSTM2L, CFAP300, FBRSL1, ASAP2, RC3H1, GCNT3, ARF6, TANC1, GKN2, CYP21A2, UTS2, PLXNA2,
TADA1, OR9I1, CCDC144A, SLC4A5, BAIAP2, TRPM2, CPZ, TFR2, HNRNPA2B1, ANKRD31, DEFA6, GMPR, TFPT, MRPS15, ERN2, MATR3, PRUNE1, EPHA2, SACK1A, CD27, MTERF3, SMIM7, ZNF142, FGFR1OP2, STXBP2,
ADIPOR2, MYT1L, AGAP1, SCARF2, BRD7, C8orf33, NMNAT1, CAVIN2, CREB1, SPEN, TMEM119, HK2, CEP55, UST, TSC2, DDR1, SLC25A52, AHSG, GJD3, FOXO1, ZRANB2, HAGH, TSKU, GP1BB, COL20A1,
NEGR1, TRUB2, HMSD, SGIP1, SCNN1D, PLEKHA7, TST, PAPPA2, CEPT1, HOXB2, CD3G, CEP250, ADIRF, PIMREG, SLC6A12, CTRB2, CCDC51, DLD, ASS1, PGRMC2, ATF5, XPA, DPM2, DARS2, TOR2A,
CALB2, HLA-DOA, DUSP8, PTGS2, CARM1, CLK2, GCSH, LRP8, CBLN3, MRPL3, CA6, IL12RB2, MTFR1, PLCG2, HCCS, TMEM94, MMP8, DUSP3, ATP7B, SCN10A, CCDC85A, CLEC2A, USP29, REEP1, ASH2L,
SEL1L, LCE3D, ADAMTS13, PCDHA6, FREY1, RABIF, SUSD5, POMC, ISCA1, TPGS1, FAM181A, RNF34, MRPS7, PRR23A, RCOR1
